HOXC9 (homeobox C9)
Homo sapiens, ChEA3 tissue library, upper GI

Content: genes co-expressed with the factor in samples of this tissue

Co-expressed genes (300):
HOXD11, SLC9A3P2, NEK2P4, AL021546.6, VAX2, HMX1, SSTR5, SLC25A5P5, PSPHP1, EGFR, C1QL4, CRYBB2, SCD, KRT9, GJA3, TLX1, GEMIN8P4, XRCC6P2, RP5-961K14.1, PFN1, PKM, MYBL2, ALX4, PAX7, RP11-989E6.13,
ULBP3, PPIAP9, MTX1LP, SRP9P1, COL17A1, FOXM1, ABHD17AP4, HOXD12, HOXC13, TIGD3, HOXD13, RP11-146E13.5, IQCJ-SCHIP1, TEX19, HOXD9, KLK14, CCT5, EIF5A, YWHAZP2, HOXC10, CDC25B, YBX1P2, POTEF, DUSP5P1, RP11-262H14.5,
TSSK6, GABRD, ANXA2P1, PDIA3, ALG1L6P, AC018641.7, INHA, EN1, RP11-5P18.10, FAM53A, LHX3, RANP1, KRT74, RP11-293I14.2, CDH3, HSPE1P3, VOPP1, CCT6A, GAPDHP69, FSCN1, HDGF, GAPDHP38, SSU72L5, POLD2P1, RP11-500M8.7,
MCM7, HMGA1P8, CHCHD2, CHCHD2P8, DEFB126, YWHAG, AHCY, XRCC6, EIF4H, RP11-603B24.2, SSU72L2, RP11-571M6.15, SUMF2, RP4-641G12.4, HNRNPA1P8, KRT8P14, RP11-540B6.2, LMNB1, PADI3, MYOF, HNRNPA3P12, GOT2, POTEKP, CCT5P2, MSN,
NECAB2, SAPCD2, BNIP3P11, G6PD, GTF2IP5, SH2D2A, KLK6, KCNJ5-AS1, FAM201B, FIBCD1, PLK1, RP11-244F12.1, FASN, YBX1, UBQLN4P1, VAV2, WNT3A, ESPNL, PRPS1P2, RP11-61N20.3, CSE1L, EEF1A1P16, ARTN, GAPDH, GAPDHP65,
KRT18P28, CAV1, WNT7B, TPX2, RANGAP1, SLC3A2, AJUBA, ISG15, EEF1E1P1, ACTBP1, EMX1, HNRNPA1P26, RPN2, TSSK5P, KPNA2, ANLN, ACTL8, RP11-216L13.21, ALPP, EIF4A1P7, FSCN1P1, HNRNPA3P10, PRNP, ITGA6, NCAPD2,
GAPDHP58, IRAK1, NUP210, OR7C2, RPL9P29, SPANXA1, SPANXA2, LPCAT1, OAS3, ACTG1P15, KRT8P13, CHCHD2P2, PXN, SCDP1, AC078899.1, LDHA, ST13P4, LY6E, DARS2, SLC25A5, RPSAP76, HTR6, OXCT2, TIMCCP1, RANP6,
HNRNPA1P59, SNRPFP1, CCT3, NSUN2, KLK9, UCN2, GOLGA8K, AC090945.1, RP11-458F8.1, CEP55, MTSS2, ZNF572, HSPD1, MMP14, TAS2R38, KRT8P48, TPI1P2, RP11-447H19.1, CTD-2033A16.2, FERMT1, ARF3, ELF4, HSPE1-MOB4, SLC7A5, ANKRD63,
RP11-274B21.4, CS, RP11-550F7.1, YWHAZP4, NRG1, KRT8P5, PSPH, POM121, CAPN1, SPANXC, NUTM2F, XRCC6P5, SLC7A8, SENP3-EIF4A1, HK2P1, CCDC187, TAGLN2, RP11-34P13.16, EIF3B, EEF1A2, RBMXP2, LGALS3BP, H2BW1, TVP23C-CDRT4, ZNF488,
RP11-565P22.6, GARS1, CTC-308K20.3, CYP2F2P, BST2, ANXA8, EIF5AP4, HNRNPA1P28, ACTG1P11, ACTG1P2, RP4-738P11.4, PKMP5, RP11-390G14.1, IRX2-DT, ISY1-RAB43, RP11-599J14.2, NKX1-2, BNC1, NUP188, EEF1A1P26, SLC39A1, GART, SNRPB, TUBB4B, RP11-343C2.11,
TPM3, ITGB4, AC005336.4, KCNH4, SHMT2, AC097711.1, SETP14, RCC2, RFWD3, MATN3, TPD52L2, NOLC1, HSPD1P5, UGT1A6, ANXA2P3, RP3-323B6.1, RP11-630I5.1, AC002985.3, ACTBP2, PCNPP1, PPIAL4C, GPC1, HMGA1P1, PKDREJ, MT-CO1,
PCNA, ST13P3, NOP2, LAMA5, WNT10A, RPS4XP3, SF3B3, MCM4, TUBB2BP1, PSME2P2, SUPT16H, PPP1R26, ADRA1B, KRT8P18, RPS2P5, ENO1, VSTM5, PGAM1, CTD-3074O7.11, ACTG1P24, APOBEC3B, ST13P13, CD276, UNC13D, GRIN2D
